# cysteine-type peptidase activity

Organism: Xenopus tropicalis
Source: Gene Ontology annotations
Aspect: molecular function
Evidence codes: IBA biological aspect of ancestor; IEA electronic annotation; ISS sequence or structural similarity

Catalysis of the hydrolysis of peptide bonds in a polypeptide chain by a mechanism in which the sulfhydryl group of a cysteine residue at the active center acts as a nucleophile.

Genes annotated directly (2):
- atg4c (autophagy related 4C, cysteine peptidase): enables, IEA; ISS
- blmh (bleomycin hydrolase): enables, IBA

Genes annotated directly: enables, IEA (68):
senp6, LOC100496172, LOC116406662, capn6, atg4b, capn5, capn13, capn8, casp3.2, asic5, usp31, LOC100495980, capn10l, ctsw, LOC100124852, capn2, ctsk.4, ctsf, XB986811, ctsz, casp3, capn3, capn10, senp7, ctsc,
capn8.3, atg4a, LOC100498084, XB5844015, ctsb, capn15, casp6, capn7, capn8.5, casp2, casp10, ctsl, cflar, capn14, casp9, casp7, capn12, senp1, LOC101731595, LOC105945585, ctsk, LOC100494325, capn11, casp1, senp8,
ctsw.2, casp8, XB5812047, usp22, ctss.3, capn1, senp3, ctss, ctss.4, atg4d, LOC100495090, capn9, LOC116406764, senp5, ctsk.2, ctss.2, tinagl1, ctsh

Further genes annotated to more specific terms (105):
- adgb (androglobin)
- alg13 (ALG13 UDP-N-acetylglucosaminyltransferase subunit)
- atxn3 (ataxin 3)
- bap1 (BRCA1 associated deubiquitinase 1)
- brcc3 (BRCA1/BRCA2-containing complex subunit 3)
- capn8.6 (calpain 8 gene 6)
- crb2 (crumbs 2, cell polarity complex component)
- cyld (CYLD lysine 63 deubiquitinase)
- desi2 (desumoylating isopeptidase 2)
- espl1 (extra spindle pole bodies like 1, separase)
- ggh (gamma-glutamyl hydrolase (conjugase, folylpolygammaglutamyl hydrolase))
- josd1 (Josephin domain containing 1)
- josd2 (Josephin domain containing 2)
- lgmn (legumain)
- LOC100488183 (ubiquitin carboxyl-terminal hydrolase CYLD)
- LOC100489307 (ubiquitin carboxyl-terminal hydrolase CYLD)
- LOC100490929 (gamma-glutamyl hydrolase)
- LOC100492634
- LOC101730581 (calpain-8)
- LOC101735032 (ubiquitin carboxyl-terminal hydrolase 17-like protein D)
- LOC105947118
- LOC105948322
- LOC108644520 (ubiquitin carboxyl-terminal hydrolase 40)
- LOC108645187 (ubiquitin carboxyl-terminal hydrolase 40)
- LOC108647647 (calpain-8-like)
- LOC116407691 (ubiquitin carboxyl-terminal hydrolase 26-like)
- LOC116410873 (calpain-2 catalytic subunit-like)
- LOC116410988 (ubiquitin carboxyl-terminal hydrolase 36-like)
- LOC116410989
- LOC116412254 (ubiquitin carboxyl-terminal hydrolase 40-like)
- malt1 (MALT1 paracaspase)
- mindy1 (MINDY lysine 48 deubiquitinase 1)
- mindy2 (to MINDY lysine 48 deubiquitinase 2)
- mindy3 (MINDY lysine 48 deubiquitinase 3)
- mindy4 (MINDY lysine 48 deubiquitinase 4)
- mindy4b (to MINDY family member 4)
- otub1 (OTU deubiquitinase, ubiquitin aldehyde binding 1)
- otub2 (OTU deubiquitinase, ubiquitin aldehyde binding 2)
- otud1 (OTU deubiquitinase 1)
- otud3 (OTU deubiquitinase 3)
- otud4 (OTU deubiquitinase 4)
- otud5 (OTU deubiquitinase 5)
- otud6b (OTU deubiquitinase 6B)
- otud7a (OTU deubiquitinase 7A)
- otud7b (OTU deubiquitinase 7B)
- otulin (OTU deubiquitinase with linear linkage specificity)
- pcasp3 (paracaspase 3)
- pgpep1 (pyroglutamyl-peptidase I)
- pgpep1l (pyroglutamyl-peptidase I like)
- phf21a (PHD finger protein 21A)
- pigk (phosphatidylinositol glycan anchor biosynthesis class K)
- scrn1 (secernin 1)
- scrn2 (secernin 2)
- scrn3 (secernin 3)
- trhde (thyrotropin releasing hormone degrading enzyme)
- uchl1 (ubiquitin C-terminal hydrolase L1)
- uchl3 (ubiquitin C-terminal hydrolase L3)
- uchl5 (ubiquitin C-terminal hydrolase L5)
- ufsp2 (UFM1-specific peptidase 2)
- usp1 (ubiquitin specific peptidase 1)
- usp10 (ubiquitin specific peptidase 10)
- usp12 (ubiquitin specific peptidase 12)
- usp12b (ubiquitin specific peptidase 12b)
- usp13 (ubiquitin specific peptidase 13)
- usp14 (ubiquitin specific peptidase 14)
- usp15 (ubiquitin specific peptidase 15)
- usp16 (ubiquitin specific peptidase 16)
- usp18 (ubiquitin specific peptidase 18)
- usp19 (ubiquitin specific peptidase 19)
- usp2 (ubiquitin specific peptidase 2)
- usp20 (ubiquitin specific peptidase 20)
- usp21 (ubiquitin specific peptidase 21)
- usp24 (ubiquitin specific peptidase 24)
- usp25 (ubiquitin specific peptidase 25)
- usp28 (ubiquitin specific peptidase 28)
- usp3 (ubiquitin specific peptidase 3)
- usp30 (ubiquitin specific peptidase 30)
- usp32 (ubiquitin specific peptidase 32)
- usp33 (ubiquitin specific peptidase 33)
- usp34 (ubiquitin specific peptidase 34)
- usp35 (ubiquitin specific peptidase 35)
- usp36 (ubiquitin specific peptidase 36)
- usp37 (ubiquitin specific peptidase 37)
- usp38 (ubiquitin specific peptidase 38)
- usp39 (ubiquitin specific peptidase 39)
- usp4 (ubiquitin specific peptidase 4)
- usp40 (ubiquitin specific peptidase 40)
- usp42 (ubiquitin specific peptidase 42)
- usp42l (ubiquitin carboxyl-terminal hydrolase 42-like)
- usp43 (ubiquitin specific peptidase 43)
- usp44 (ubiquitin specific peptidase 44)
- usp45 (ubiquitin specific peptidase 45)
- usp47 (ubiquitin specific peptidase 47)
- usp48 (ubiquitin specific peptidase 48)
- usp49 (ubiquitin specific peptidase 49)
- usp5 (ubiquitin specific peptidase 5)
- usp53 (ubiquitin specific peptidase 53)
- usp54 (ubiquitin specific peptidase 54)
- usp7 (ubiquitin specific peptidase 7 (herpes virus-associated))
- usp8 (ubiquitin specific peptidase 8)
- usp9x (ubiquitin specific peptidase 9 X-linked)
- vcpip1 (valosin containing protein (p97)/p47 complex interacting protein 1)
- yod1 (YOD1 deubiquitinase)
- zranb1 (zinc finger RANBP2-type containing 1)
- zup1 (zinc finger containing ubiquitin peptidase 1)

Identifier: GO:0008234
Parent terms: is a peptidase activity
Child terms with annotated genes: cysteine-type endopeptidase activity (78); cysteine-type deubiquitinase activity (84); pyroglutamyl-peptidase activity (3); deSUMOylase activity (2); gamma-glutamyl-peptidase activity (3); cysteine-type exopeptidase activity (7); deUFMylase activity (1)
